regulation of respiratory gaseous exchange by nervous system process
Mus musculus, Gene Ontology annotations

A process carried out by the nervous system that is required for the proper control of respiratory gaseous exchange. This process occurs in the respiratory center of the brain in vertebrates.

Identifier: GO:0002087
Synonyms: neurological control of breathing; regulation of respiratory gaseous exchange by neurological system process
Parent terms: is a regulation of respiratory system process; is a nervous system process
Aspect: biological process
Evidence codes: IBA biological aspect of ancestor; IEA electronic annotation; IGI genetic interaction; IMP mutant phenotype; ISO sequence orthology

Genes annotated directly (14):
- Adora1 (adenosine A1 receptor): involved in, ISO; IEA
- Atp1a2 (ATPase, Na+/K+ transporting, alpha 2 polypeptide): acts upstream of or within, IMP PMID:12458206; IMP PMID:15564586
- Cc2d1a (coiled-coil and C2 domain containing 1A): acts upstream of or within, IMP (occurs in brain) PMID:26720614
- Glra1 (glycine receptor, alpha 1 subunit): acts upstream of or within, IMP PMID:16800867
- Gls (glutaminase): acts upstream of or within, IMP PMID:16641247
- Gsx2 (GS homeobox 2): acts upstream of or within, IMP PMID:9398437
- Mecp2 (methyl CpG binding protein 2): acts upstream of or within, IMP PMID:16354910; IMP PMID:18321864
- Nlgn1 (neuroligin 1): acts upstream of or within, IGI with Nlgn3 PMID:16982420
- Nlgn2 (neuroligin 2): acts upstream of or within, IGI with Nlgn3 PMID:16982420
- Nlgn3 (neuroligin 3): acts upstream of or within, IGI with Nlgn1 PMID:16982420; IGI with Nlgn2 PMID:16982420
- Pbx3 (pre B cell leukemia homeobox 3): acts upstream of or within, IMP PMID:15527896
- Phox2b (paired-like homeobox 2b): involved in, IMP PMID:19940179
- Tlx3 (T cell leukemia, homeobox 3): acts upstream of or within, IMP PMID:15527896
- Tshz3 (teashirt zinc finger family member 3): involved in, IMP PMID:20631175; IBA
